microRNA set: positive regulation of type II interferon-mediated signaling pathway (GO:0060335)
Species: Homo sapiens
Database: miEAA, GO Annotations indirect mature

microRNAs (95):
hsa-miR-26b-5p hsa-miR-340-5p hsa-miR-216b-5p hsa-miR-452-3p hsa-miR-541-5p hsa-miR-378j hsa-miR-23a-5p hsa-miR-5089-5p hsa-miR-5571-5p hsa-miR-6727-3p hsa-miR-1224-3p hsa-miR-34a-5p hsa-miR-6893-5p hsa-miR-6511b-5p hsa-miR-7151-3p hsa-miR-520h hsa-miR-4757-5p hsa-miR-4279 hsa-miR-1287-5p hsa-miR-3156-3p hsa-miR-150-5p hsa-miR-1260b hsa-miR-4736 hsa-miR-6813-3p hsa-miR-6861-5p
hsa-miR-4692 hsa-miR-124-3p hsa-miR-17-3p hsa-miR-188-3p hsa-miR-373-3p hsa-miR-526b-3p hsa-miR-6747-3p hsa-miR-6807-5p hsa-miR-186-3p hsa-miR-551b-5p hsa-miR-519d-3p hsa-miR-23b-5p hsa-miR-520c-3p hsa-miR-1184 hsa-miR-6811-5p hsa-miR-4514 hsa-miR-4438 hsa-miR-106a-5p hsa-miR-512-3p hsa-miR-3064-5p hsa-miR-382-3p hsa-miR-3159 hsa-miR-520a-3p hsa-miR-520e-3p hsa-miR-4740-3p
hsa-miR-302e hsa-miR-520b-3p hsa-miR-6839-5p hsa-miR-6504-5p hsa-miR-6744-3p hsa-miR-6778-3p hsa-miR-6878-3p hsa-miR-664a-5p hsa-miR-17-5p hsa-miR-4731-5p hsa-miR-3135b hsa-miR-1260a hsa-miR-520g-3p hsa-miR-212-5p hsa-miR-302c-3p hsa-miR-3126-3p hsa-miR-619-5p hsa-miR-302b-3p hsa-miR-503-3p hsa-miR-93-5p hsa-miR-218-5p hsa-miR-6504-3p hsa-miR-1205 hsa-miR-4722-3p hsa-miR-6506-5p
hsa-miR-4794 hsa-miR-1234-3p hsa-miR-498-5p hsa-miR-302d-3p hsa-miR-101-5p hsa-miR-149-5p hsa-miR-5589-5p hsa-miR-20b-5p hsa-miR-21-5p hsa-miR-141-5p hsa-miR-372-3p hsa-miR-1976 hsa-miR-302a-3p hsa-miR-20a-5p hsa-miR-520d-3p hsa-miR-106b-5p hsa-miR-6808-5p hsa-miR-7107-5p hsa-miR-3158-5p hsa-miR-940
